Organism: Homo sapiens
Source: Harmonizome dataset dbGAP Gene-Trait Associations
Set type: trait
Association: gene-trait associations curated from genetic association studies
Measurement: genetic association by data aggregation from genome-wide association and other genetic association studies

Genes (7):
RRAS2 TANC2 GRM7 RASSF8 FANCL VRK2 DOCK4

Gene set: Respiration Disorders
